Phenotype: Reduced C27 3beta-HSD activity in cultured fibroblasts
Species: Homo sapiens
Database: Human Phenotype Ontology gene annotations
Description: Concentration or activity of 3beta-hydroxy-delta5-C27-steroid oxidoreductase (C27 3beta-HSD) as measured in cultured fibroblasts is below the limits of normal.
Identifier: HP:6000825
Parent terms: is a Abnormal enzyme activity in cultured fibroblasts

Genes with this phenotype in their diseases (1):
- HSD3B7 (hydroxy-delta-5-steroid dehydrogenase, 3 beta- and steroid delta-isomerase 7): congenital bile acid synthesis defect 1 (OMIM:607765, 1/1)
